determination of left/right asymmetry in nervous system (GO:0035545)
Caenorhabditis elegans, WormEnrichr library GO Biological Process 2018

Set type: genes annotated to a Gene Ontology biological process

Genes (11):
- mig-21 (Abnormal cell migration protein 21)
- nsy-1 (Mitogen-activated protein kinase kinase kinase nsy-1;mitogen-activated protein kinase kinase kinase)
- sek-1 (Dual specificity mitogen-activated protein kinase kinase sek-1)
- inx-19 (Innexin-19)
- unc-2 (Voltage-dependent calcium channel type A subunit alpha-1)
- egl-19 (Voltage-dependent L-type calcium channel subunit alpha)
- nsy-4 (Clc-like protein)
- calf-1 (CAlcium channel Localization Factor)
- unc-40 (Netrin receptor unc-40)
- rig-6 (Contactin rig-6)
- nsy-7 (Transcription factor nsy-7)
